normal vacuolar cysteine level
Schizosaccharomyces pombe, PomBase single-locus phenotype annotations

A cell phenotype observed in the vegetative growth phase of the life cycle in which the amount of L-cysteine measured in the vacuole is normal (i.e. indistinguishable from wild type).

Identifier: FYPO:0001729
Synonyms: normal level of cysteine in vacuole; normal vacuolar cysteine level during vegetative growth; normal vacuolar L-cysteine level
Parent terms: is a normal level of substance in vacuole; is a normal cellular cysteine level

Genes whose perturbation gives this phenotype (1):
- vma1 (V-type ATPase V1 domain-containing subunit A): vma1delta (deletion, Substance quantification) PMID:19734666
